GO term: PAS complex
Species: Saccharomyces cerevisiae S288C
Database: Gene Ontology annotations
Description: A phosphatidylinositol kinase complex that contains a phosphatidylinositol-3-phosphate 5-kinase subunit (Fab1p in yeast; PIKFYVE in mammals), a kinase activator, and a phosphatase, and may also contain additional proteins; it is involved in regulating the synthesis and turnover of phosphatidylinositol 3,5-bisphosphate. In mammals the complex is composed of PIKFYVE, FIG4 and VAC14. In yeast it is composed of Atg18p, Fig4p, Fab1p, Vac14p and Vac7p.
Identifier: GO:0070772
Parent terms: is a transferase complex, transferring phosphorus-containing groups; is a membrane protein complex; part of vacuolar membrane
Aspect: cellular component
Evidence codes: IBA biological aspect of ancestor; IDA direct assay; IEA electronic annotation; IPI physical interaction; NAS non-traceable author statement

Genes annotated directly (6):
- FIG4 (phosphatidylinositol-3,5-bisphosphate 5-phosphatase): part of, IDA PMID:19037259; IPI with VAC14 PMID:19037259; NAS PMID:24323921
- FAB1 (1-phosphatidylinositol-3-phosphate 5-kinase): part of, IDA PMID:19037259; IPI with VAC14 PMID:19037259; NAS PMID:24323921
- VAC7 (Vac7p): part of, IDA PMID:19037259; IPI with VAC14 PMID:19037259; NAS PMID:24323921; IBA
- ATG18 (phosphoinositide binding protein ATG18): part of, IDA PMID:19037259; IPI with VAC14 PMID:19037259; NAS PMID:24323921
- VAC14 (Vac14p): part of, IDA PMID:19037259; IPI with FAB1 PMID:19037259; IPI with ATG18 PMID:19037259; IPI with VAC7 PMID:19037259; 4 more
- ATG13 (serine/threonine protein kinase regulatory subunit ATG13): is active in, IDA (has input ATG17; has input ATG9) PMID:27404361
